microRNA set: ACAACAA
Species: Homo sapiens
Database: miEAA, miRBase Seed family mature

microRNAs (1):
hsa-miR-3529-3p
